Organism: Mus musculus
Source: miEAA, miRBase Seed family mature

microRNAs (2):
mmu-miR-6992-3p, mmu-miR-7015-3p

microRNA set: CUCACUG
